GO term: negative regulation of telomere maintenance in response to DNA damage
Species: Sus scrofa
Database: Gene Ontology annotations
Description: Any process that stops, prevents or reduces the frequency, rate or extent of telomere maintenance in response to DNA damage.
Identifier: GO:1904506
Synonyms: down regulation of DNA damage response, telomere maintenance; down regulation of telomere maintenance in response to DNA damage; down-regulation of DNA damage response, telomere maintenance; down-regulation of telomere maintenance in response to DNA damage; downregulation of DNA damage response, telomere maintenance; downregulation of telomere maintenance in response to DNA damage
Parent terms: is a negative regulation of telomere maintenance; is a negative regulation of response to stimulus; is a regulation of telomere maintenance in response to DNA damage
Regulates: negatively regulates telomere maintenance in response to DNA damage
Child terms with annotated genes: negative regulation of protection from non-homologous end joining at telomere (3)
Aspect: biological process
Evidence codes: IEA electronic annotation

Genes annotated directly (1):
- RTEL1 (regulator of telomere elongation helicase 1): involved in, IEA

Further genes annotated to more specific terms (3):
- ERCC1 (ERCC excision repair 1, endonuclease non-catalytic subunit)
- ERCC4 (ERCC excision repair 4, endonuclease catalytic subunit)
- XRCC1 (X-ray repair cross complementing 1)
